Pathway: Fanconi-Bickel Syndrome
Species: Mus musculus
Database: SMPDB, Enrichment Map gene sets
Identifier: SMP0000572
Note: members projected from human orthologs

Genes (13):
- Aldoa (aldolase A, fructose-bisphosphate)
- Bpgm (2,3-bisphosphoglycerate mutase)
- Eno1b (enolase 1B, retrotransposed)
- G6pc1 (glucose-6-phosphatase catalytic subunit 1)
- Galm (galactose mutarotase)
- Gpi1 (glucose-6-phosphate isomerase 1)
- Hk2 (hexokinase 2)
- Pfkm (phosphofructokinase, muscle)
- Pgam1 (phosphoglycerate mutase 1)
- Pgam2 (phosphoglycerate mutase 2)
- Pgk1 (phosphoglycerate kinase 1)
- Pklr (pyruvate kinase liver and red blood cell)
- Slc2a2 (solute carrier family 2 (facilitated glucose transporter), member 2)
